microRNA set: fibroblast growth factor receptor signaling pathway involved in orbitofrontal cortex development (GO:0035607)
Species: Homo sapiens
Database: miEAA, GO Annotations indirect mature

microRNAs (4):
hsa-miR-1-3p, hsa-miR-125b-5p, hsa-miR-186-5p, hsa-miR-19b-1-5p
